# negative regulation of bone mineralization

Organism: Sus scrofa
Source: Gene Ontology annotations
Aspect: biological process
Evidence codes: IBA biological aspect of ancestor; IEA electronic annotation; ISS sequence or structural similarity

Any process that stops, prevents, or reduces the frequency, rate or extent of bone mineralization.

Genes annotated directly (1):
- AHSG (alpha 2-HS glycoprotein): involved in, ISS; IBA

Genes annotated directly: involved in, IEA (6):
- FGF23 (fibroblast growth factor 23)
- PTK2B (protein tyrosine kinase 2 beta)
- GREM1 (gremlin 1, DAN family BMP antagonist)
- SRGN (serglycin)
- CCR1 (C-C motif chemokine receptor 1)
- A0A8W4FHE4

Further genes annotated to more specific terms (2):
- RFLNA (refilin A)
- RFLNB (refilin B)

Identifier: GO:0030502
Synonyms: down regulation of bone mineralization; down-regulation of bone mineralization; downregulation of bone mineralization
Parent terms: is a negative regulation of ossification; is a regulation of bone mineralization; is a negative regulation of biomineral tissue development
Regulates: negatively regulates bone mineralization
Child terms with annotated genes: negative regulation of bone mineralization involved in bone maturation (3)
